Organism: Homo sapiens
Source: DSigDB
Evidence: PubChem bioassay activity

Targets (6):
- CYP1A2 (cytochrome P450 family 1 subfamily A member 2)
- CYP2C19 (cytochrome P450 family 2 subfamily C member 19): Potency 0.0398 uM
- CYP2D6 (cytochrome P450 family 2 subfamily D member 6 (gene/pseudogene)): Potency 0.3981 uM
- ESR1 (estrogen receptor 1): Potency 11.8832 uM; Ratio Potency (uM) 21.2929 uM; Potency 23.8911 uM
- MAP3K3 (mitogen-activated protein kinase kinase kinase 3)
- MAP4K2 (mitogen-activated protein kinase kinase kinase kinase 2)

Compound: ticlopidine
